# catecholaminergic polymorphic ventricular tachycardia 1

Organism: Caenorhabditis elegans
Source: Alliance of Genome Resources disease annotations
Evidence codes: IEA electronic annotation

A catecholaminergic polymorphic ventricular tachycardia that is characterized by autosomal dominant inheritance and has material basis in heterozygous mutation in the RYR2 gene on chromosome 1q43.

Associated genes (1):
- unc-68 (Ryanodine receptor): implicated via orthology, IEA based on RYR2 (Hsa), Ryr2 (Mmu)

Identifier: DOID:0060675
Synonyms: arrhythmogenic right ventricular cardiomyopathy 2; arrhythmogenic right ventricular cardiomyopathy type 2; arrhythmogenic right ventricular dysplasia 2; ARVC2; ARVD2; catecholaminergic polymorphic ventricular tachycardia 1, with or without atrial dysfunction and/or dilated cardiomyopathy
Parent terms: is a arrhythmogenic right ventricular cardiomyopathy; is a catecholaminergic polymorphic ventricular tachycardia; is a dilated cardiomyopathy
